Gene list: PMC8020120-mmc2.xlsx-Sheet1-Vero E6 CoV-2 DN
Species: Homo sapiens
Database: Enrichr library Rummagene signatures
Study: PMC8020120
Set type: gene sets mined from supplementary tables of open-access papers
Resource: https://rummagene.com/

Labelled down (969):
SC5D, VPS26A, SHLD1, SPTSSA, CHRNA5, ZRSR2, DPCD, SLC2A2, NCF2, APOBEC3G, UGP2, ELAPOR2, SUSD5, GRID2IP, LRIG1, UGT1A3, DLD, RAB23, CEBPZOS, OAT, NR1H4, SERPINE2, APOBEC3H, CIDEC, LBH,
TSPAN8, MDH1B, HAPLN3, NAP1L3, CYP4F2, TSPAN31, SPC25, ATP6V0A4, PPT1, CCDC148, TMEM50A, SSX2, ZNF248, BBS5, ADA, SUMF2, VPS29, STK32A, SLC17A1, MEGF10, RNASEL, COG4, DNER, TSR2, ZCCHC18,
STN1, SMPD3, SUMO1, ANO7, SSX6P, ALKBH6, MSRB3, SLC12A6, H2AZ2, AKR1C1, UQCRB, HSP90B1, IFT43, DSG2, ZMAT1, ACOT6, EPCAM, GNG11, FBXO32, RPGRIP1L, RAB29, VWA5A, ARMC2, SLC29A3, SMIM8,
TGFB3, BEX3, FMC1, FABP4, PRKN, GHITM, POMP, MGME1, WDR31, POPDC1, ACSS3, PBK, DSP, PAIP2, SFR1, TFPI, TMEM45A, MAGED2, PGRMC1, IPO8, DHRS9, ABCG4, AP2M1, DNAAF19, MIEN1,
GABRA5, SLC36A4, SSBP1, CCDC198, SCN4B, GRK4, SMIM20, SLC7A8, SSX1, ATP8A1, TNFAIP8, MGST2, PIH1D1, HNF4G, GDPD1, TMEM168, CCNDBP1, COMMD8, PDIA6, USP51, SFXN5, FAM47E-STBD1, GLB1L, CYP24A1, SULT1E1,
AMACR, TMOD3, CBR4, CAV2, SSX2B, ARL6IP5, MAGT1, CA2, NIT2, TWSG1, IDNK, SPRYD7, TMBIM6, NDUFA2, SMARCA1, ECM1, AGT, TMX1, CYB5D1, NUBPL, SERPINI1, SH3BGRL2, TMED10, FBXO2, KBTBD4,
ACAT2, ALPK1, XIAP, SFRP4, IGLON5, JUP, NHLRC3, NIPAL3, SEL1L, PLA2G12A, HMMR, GLG1, SMIM19, UBE2H, VILL, HMGN3, NPC1L1, CETN2, SAMD9L, ROPN1B, GALC, LDB3, SRSF5, MYO5C, SFXN3,
CLYBL, CPZ, MAN1C1, ZXDB, KLHDC9, ABCC6, PRDX3, ABTB1, NXT2, ARL2, ANP32E, VIM, FAM187A, TMEM123, PPID, TMEM167A, EIF2S3B, PSAP, PLA1A, NFATC4, EIF2S3, SKA1, CDS1, ANO5, CRYAB,
HSDL1, ACADSB, DRC1, UBE2D1, TDRKH, CYB5B, PRDX4, CLN5, F11R, BET1, MMAA, MAP1A, MUC20, TOB1, ALDH1A2, ERG28, CD46, ESRP1, DCDC2, TCEAL9, DACH1, ANXA2P2, ALDH1A1, GOLPH3L, MLC1,
PCDHGB7, FBXO15, KIF27, SCIN, CALM1, PARL, FIG4, RTN1, ECI2, SCARB2, FAM78A, FMC1-LUC7L2, PCBD2, PDCD4, PTTG1, C4A, CD164, SSX5, MFSD1, SSX7, AMY1C, ITFG1, CFAP43, PRKDC, GPM6A,
SMARCE1, GLCE, ZRSR2P1, YIPF6, DSTN, P2RX6, ACTR6, GABRA2, JAK3, PLPP5, THNSL1, S100A11, SLC38A3, PYURF, THEM4, VANGL2, CYP39A1, TFG, CCNB3, NEDD8, MSN, RGL3, SLC6A6, NPNT, SLC38A6,
LHFPL5, PRR13, ATP6V1D, ITGAV, TMED1, UQCR10, BST1, MOXD1, BNIP3L, KLC4, SLC12A1, CAMK2B, GLRX, MAGED1, UFC1, AP3S1, FAM47E, SLC47A1, CLSTN3, ZNF483, SLC22A12, DPM3, ZNF704, KIF12, MICU2,
EXO5, SLC34A1, APLP2, CTSV, ARHGEF6, CAMLG, NEU1, DRC7, STAB2, GLRB, RAD1, CMAS, CYP2R1, BTC, CYS1, BCKDHB, VPS37D, PAQR8, STOM, CENPK, MPZL1, CTSL, ANKEF1, NPC2, ARPC5,
CTSA, UGDH, PIPOX, DDX59, CALML4, PTTG3P, TMEM218, TIMP2, NCAM2, DZIP3, SP4, B4GALT4, CYB5R5, CLU, PELI2, ERN2, CDH17, LMBRD2, KHDRBS3, TAF9B, FSTL5, STMN1, APOBEC3D, PDZRN3, EDIL3,
TMEM169, FUZ, BDH2, DPP4, ECHDC2, TMEM41B, VAMP8, MSRB2, SPARC, FUCA2, CALCOCO1, ADD3, GMCL1, RIDA, SPATA6, CTPS2, TMEM50B, TRMT1L, CNTN1, OLFM4, UGT8, PXMP4, CYP4V2, TMTC3, LCP1,
MRO, MFAP3L, CST3, C4B_2, CHMP5, TMEM164, SLC30A9, SPEF2, CHURC1, CCDC167, KBTBD3, CCN5, SLC35D4, GPNMB, TLR3, PAIP2B, NTN4, TBC1D8B, CYP4F12, AKR1C3, ACSL5, GLUL, CHADL, MGST1, IFNAR1,
ITGA2, MCCC2, TXNDC12, GPSM3, RSPH4A, UGT1A5, FZD6, MCCC1, DYNLT3, MME, RCBTB2, PABIR3, NDRG1, LGR4, KITLG, BLVRA, SCP2, OST4, MMP1, ABHD3, TINF2, ATP5MK, UFL1, COQ3, SSX4B,
RBBP9, MCC, KCNC4, NTPCR, SHCBP1, NOSTRIN, PON2, TM2D3, SLC25A45, HIBCH, RMI2, VPS35, SCARA3, METTL6, LOX, ZNHIT1, RCAN2, SIAE, SKP1, BTBD8, CD82, SMIM24, CSDE1, RBL2, SELENOK,
NOP10, RAB9B, PCYOX1, MED31, ZDHHC6, TMEM126B, PCCB, EFEMP1, PJA1, HCN1, SPA17, DAD1, CYP3A43, TMED2, SCN9A, THBS4, SDCBP, NDUFB5, SORCS3, CDK19, GLDC, ALDH7A1, ELMOD2, CYP2U1, PGM2L1,
AADAT, KIAA1143, C4B, LBR, PTTG2, STX8, ARMCX2, PTER, AMY1B, TRPM4, CASD1, TSPAN3, APOBEC3F, CD109, CUEDC2, WDR11, NR1I2, DGUOK, LDHD, NUDT7, ACE2, PIK3R3, ALG14, PSIP1, NDUFA8,
AKR1B15, GUSB, TM4SF4, ROPN1, SPCS2, TEN1, SVIP, SLC17A2, PBXIP1, TSN, VCAN, SORT1, GSTM4, ORC3, YPEL2, CD63, IK, CLTRN, TIPIN, LDOC1, SERINC3, SMPDL3A, OS9, CPNE3, IL13RA1,
KIF5C, TMEM35B, VWA7, SEMA3F, CGREF1, NDUFC2-KCTD14, RNF5, MBNL3, MYOZ1, ARF4, TSPAN1, CROT, NDRG2, RERG, TFDP2, DHRS3, PHEX, APOBEC3B, PLBD2, CLDN2, NAGA, GLB1L2, GNS, METTL9, MITD1,
RDH10, DPP3, MACROH2A2, TM7SF3, ACBD5, TMEM67, DPY19L1, OCIAD2, TPP1, LMAN1, TM9SF3, MPHOSPH6, TPMT, TRIB2, WDR53, ACADM, KDELR3, TRIM58, CTSO, POT1, CDCA7L, ANKRD65, RBM34, NFASC, EPHX2,
ZDHHC23, SELENOF, BBS2, NXF3, TMEM182, LSM8, CALU, COL4A5, KLHL27, ENTPD3, PRPS2, TSC22D3, AMY1A, ACADVL, ERGIC2, PLPPR5, DNAJC28, CPD, SLC12A5, RNFT1, SLC26A7, B3GALNT2, TRIM59, FPGT, ATP5PD,
IFT80, DPYSL3, SGCE, ACER3, BRCC3, GLMN, NCSTN, PLOD2, HLA-DMB, SPCS1, PCMTD1, YWHAQ, AAMDC, PAPOLA, FAIM, ITGB6, GMNN, SUOX, ZCRB1, FKBP7, DRC11, PLS3, ING4, SLC28A1, MAN1A1,
SSX9P, CHMP2B, CLCC1, TMEM80, POGLUT2, TMEM254, LMO1, ACAA2, PROS1, SIRT4, MRS2, AZGP1, LAMP2, ABCA5, RNF128, MMP7, SFT2D1, FKBP9, PLEK, ANTXR1, HLTF, OTOF, CERKL, MSI2, GOLM2,
ASAP3, SNAP23, KREMEN1, COMMD4, CAT, RNPC3, GALNT12, SP140L, ENPP5, OSR2, SEPTIN6, DYNC1I2, INSIG2, AMY2B, RTL5, SPTLC3, PIERCE1, ITIH5, SPEF1, LAPTM4A, SSX8P, EPHA7, PCDHB2, API5, CDH6,
CASP6, FN3K, LEPROT, PET100, SYT10, CYBRD1, LYZ, TMEM185A, SIRT5, HSD17B11, MIMS2, LRRC17, ENY2, COL1A1, LPCAT2, LGMN, ALDH6A1, GHR, ROBO2, PXYLP1, HOXA13, AGMAT, AS3MT, PRRC1, ANXA2,
TMEM138, PLD1, FAM229B, FOLR1, DHRS1, COX5B, ICA1, PLA2R1, HR, CATSPERH, XPR1, IVD, EPDR1, ENPP1, DPY19L3, PSENEN, RCN2, SCAMP1, NEGR1, TMED6, ITGA4, ATP6AP2, SEC22B, MGAM, SRP14,
SORL1, COXFA4, GAS1, PAM, SLC44A3, BTG1, TMEM106C, RASSF6, ARSK, TMEM278, NREP, HPN, IGFBP3, ZCCHC12, FAM107B, LETM2, SCPEP1, GANAB, AMY2A, ECH1, KCNJ4, TLR5, FAM3C, PARP11, CREG1,
GMCL2, IL1R1, C1S, SLC17A3, CDC50A, EPHX1, TUBD1, CCDC28A, HOXB7, GRB14, FKBP3, ZC2HC1C, SSTR5, GTF3C6, GPIHBP1, RHD, SKIC3, HSP90B2P, SNX10, CEP70, HP1BP3, HDAC6, ASRGL1, GALM, SH3BGRL,
SLC7A13, SSX3, UBE4A, ITM2C, NPL, RWDD4, SERPINA3, ITGB3BP, CRABP1, CFAP54, DLGAP5, XYLB, NDUFA5, TSLIG1, COX17, GASK1B, EFCAB11, SLC26A2, CFAP61, MS4A8, CREBL2, MMP10, B3GLCT, PDK3, FMO4,
S100A3, LYSMD1, HOXC4, SSBP3, MRPL50, RWDD2B, CPE, TXNDC16, DAZAP2, DOCK2, VBP1, NDUFA6, EFNB1, SGCB, PDIA3, SPATS2L, CENPH, ZFP92, SCUBE1, ITM2B, PDGFD, SYF2, CTSC, ZNF879, HFE,
SPOCK3, SLC44A4, UBL3, CPPED1, CAV1, PDZK1, TMEM266, SLC5A9, PEX2, MAN2A1, AKR1C2, TMBIM4, SYAP1, LNP1, SLC24A1, TMEM9B, CHRDL1, ENKUR, DARS2, BMF, PIGN, TMEM143, CELF5, FOXN4, GRIK2,
TSPAN6, TMOD2, RBM43, TM6SF1, MRPL13, RAD21L1, AKR1B10, NUF2, DDOST, MARF1, ATP6AP1, ZCCHC4, GALNT16, CRYZ, CETN3, DNAH3, CIRBP, GUCY1B1, NPHP1, HECW1, EMB, ANP32D, RNF170, CFH, LRRC73,
ASTN2, BEND6, COL4A1, NDUFB2, SLC47A2, MNS1, NEK3, BIRC8, ZMPSTE24, ZNF365, FITM2, CCNG1, UGT1A4, TMEM59, SSX4, PIGK, PEX19, MYB, ATRAID, GNG10, COX8A, KLHL24, TSC22D1, DNAJC22, SLC39A1,
ASAH1, SH3GL2, SLC16A2, HTATIP2, SP140, AKR1C4, ZXDA, MPP1, SEPTIN2, SLC35B3, CDK20, NDUFC2, SLC13A1, PGAP1, SUB1, LRRC75B, NME7, CD59, NDUFA9, CYB561A3, ATF6B, PDIA5, BCCIP, MEAK7, SLC46A3,
SRBD1, MMS22L, FCHO1, DUSP19, GBA1, SPP1, CAPN8, KCTD18, MMP14, ACTR2, ERBB3, LMLN, NAPSA, RHCE, SPESP1, GM2A, ADAMTS9, DYNLRB2, RRM1, ALCAM, ARL1, MMP19, ATP2B4, DCAKD, GOLGA7,
SMC2, ABHD13, MYLK2, CYP3A5, ANXA4, PDZK1P1, ACSM3, UPK1B, CYP4F11, QSOX1, DOCK4, CCNG2, PHYH, GRN, C1GALT1C1, CTSF, PTRHD1, GPC3, TP53INP1
